Relations of Homo sapiens DUX4L8 in curated interaction databases, through Pathway Commons

DUX4L8 interacts with FOXD3 (BioGRID) [PMID 33961781]; KDM4A (BioGRID) [PMID 33961781]; UBR3 (BioGRID) [PMID 33961781].